Organism: Schizosaccharomyces pombe
Source: PomBase single-locus phenotype annotations

Genes whose perturbation gives this phenotype (1):
- cdc18 (MCM loader): cdc18+ (wild_type, Overexpression, gel electrophoresis) PMID:11532929

Phenotype: replication origin firing during mitotic G2 phase
A regulation phenotype observed in the vegetative growth phase of the life cycle in which DNA replication is initiated at one or more origins during G2 phase of the mitotic cell cycle.
Identifier: FYPO:0004597
Synonyms: replication origin firing during G2 phase of mitotic cell cycle; replication origin firing during mitotic G2 phase during vegetative growth
Parent terms: is a abnormal regulation of mitotic DNA replication initiation
